Familial Wilms tumor 2
Homo sapiens, Enrichr library Rare Diseases GeneRIF ARCHS4 Predictions

Set type: genes associated with a disease
Resource: https://www.ncbi.nlm.nih.gov/gene/about-generif

Genes (200):
ACIN1, ADGRV1, AGO2, AHCTF1, ALMS1, ANKRD17, ARID1A, ARL5B, ASPM, ATAD2, AURKA, AVIL, BAZ1B, BAZ2A, BCOR, BIRC6, BRD2, BRPF3, BUB1, BUB1B, CAMSAP1, CAND1, CCDC14, CCNT1, CDC6,
CDK12, CEP295, CEP350, CHAF1A, CHD4, CKAP5, CNOT1, COCH, CPAP, CPSF2, CUL3, DDX42, DHX15, DHX9, DIDO1, DIP2B, DRD5P2, DTL, EIF3A, EIF4B, EIF4G3, ENAH, EP300, EP400, ESPL1,
EXO1, FANCI, FUBP1, GCN1, GEN1, GRB7, GTF2IP12, GTF2IP13, GTF3C4, HCFC1, HEATR1, HERC2, HLTF, HNRNPA2B1, HNRNPA3, HNRNPU, HOXC4, HOXD10, HS2ST1, HUWE1, ICE1, ILF3, INCENP, IPO5, IPO8,
KDM1A, KIF14, KMT2A, KNTC1, KPNB1, LARP1, LMNB1, LRPPRC, LRRC37A4P, MAP3K9, MATR3, MCM3, MCM3AP, MCM4, MCM8, MDC1, MDN1, MED13, MED14, MEIOC, MGA, MKI67, MTCYBP7, MTOR, NAA15,
NBAS, NCR3LG1, NIPBL, NOLC1, NSD1, NSD2, NUFIP2, NUP153, NUP155, NUP205, NUP98, ORC1, PANK3, PARP1, PAXIP1, PBRM1, PCM1, PCNT, PLAGL2, POGZ, POLA1, POLE, POU2AF2, POU2F3, PPP4R3A,
PRKDC, PRPF8, PRR14L, PTAR1, QSER1, RAD21, RALGAPB, RANBP2, RBM12, RBM15, RCC2, RGS13, RIF1, RNF38, RP11-292B8.2, RP11-384K6.6, RP11-98J23.1, RP5-862P8.2, RP6-24A23.6, RRP1B, SACS, SCAF8, SERBP1, SETD1A, SFPQ,
SMARCC1, SMC1A, SMC4, SMC6, SMG1, SMG7, SOX30, SPEN, SPG7, SRCAP, SSRP1, SUPT16H, SYNCRIP, SYNE2, TAF2, TASOR2, TCF20, TCF3, TEX15, TICRR, TIMELESS, TMPO, TOPBP1, TPR, TRIM42,
TRMT112P3, TRMT5, TRRAP, TTBK2, TTF2, UBA2, UBN2, UBR4, UBR5, UHRF1, UHRF2, USP24, USP37, USP7, WNK1, XPO1, YLPM1, ZBTB40, ZC3H18, ZIM2, ZNF318, ZNF507, ZNF510, ZNF646, ZNF704
